Organism: Caenorhabditis elegans
Source: WormEnrichr library GO Cellular Component GeneRIF Predicted zscore
Set type: genes predicted for the term from their co-expression with genes already linked to it

Genes (200):
cyp-31A2 puf-5 egg-4 ZK637.6 rme-2 egg-6 mut-7 hrpk-1 dro-1 dgtr-1 gtbp-1 him-6 gfat-1 mre-11 acly-2 K12D12.5 zwl-1 C17H12.2 K11H3.4 Y66D12A.19 R06C7.2 T09F3.2 cpg-3 mars-1 sqv-4
K05C4.4 Y59A8B.21 egg-2 ztf-20 rpn-1 W06B4.1 dbn-1 F41H10.3 M106.2 Y41D4B.4 memi-1 chin-1 gls-1 kars-1 lin-41 csr-1 rad-54.L pgl-2 puf-8 bath-40 chl-1 ubxn-6 prg-1 rpl-11.1 hpo-40
rnp-8 pod-1 fkb-6 sep-1 zyg-9 ife-3 C10G11.6 puf-11 T16G12.3 Y48G1BL.5 memi-2 cpb-3 nos-1 T01C3.3 parp-1 nos-3 rga-3 xpb-1 zipt-7.1 spd-1 wee-1.3 F56C9.6 pid-5 cey-3 cept-2
such-1 tbcd-1 ints-2 npp-14 clk-2 gldi-5 rskn-1 R07B7.2 glh-2 mrp-7 cul-3 gla-3 ppw-1 cbd-1 npp-9 R10H10.7 hip-1 cdc-48.1 mrp-4 dna-2 perm-1 lotr-1 him-3 msh-6 usp-4
gfat-2 sqv-5 H04D03.2 pygl-1 M01F1.8 ced-3 maph-1.2 C27D9.1 T24D1.3 cpb-1 ima-2 rmh-1 cpg-1 T07C4.3 wago-4 cye-1 pipp-4P hsp-1 plk-3 ntl-2.2 Y54G11A.1 cyp-31A5 C14B1.7 D1044.6 wrn-1
mex-1 slmp-1 acs-13 ufd-3 ect-2 F54D11.3 B0432.8 nefr-1 K11H3.8 wdr-5.3 Y57A10A.31 dock-11 imph-1 ppm-1.A C16A11.5 puf-10 F54E12.2 inpp-4B T21B10.3 R119.1 egg-1 chs-1 K04C1.5 pup-2 ubxn-3
tat-3 F45F2.10 rpn-2 hrde-1 C01F1.6 mip-2 T19B4.5 zim-3 cgh-1 vbh-1 ptc-1 plk-2 tcc-1 cec-10 vps-35 iff-1 egg-3 wago-1 gld-1 par-4 Y53C12A.11 sqv-1 npp-7 puf-3 T23H2.3
duo-1 sdha-2 dpf-5 lbp-9 cey-2 F44E7.4 H05L14.2 C06A1.4 K09D9.12 xnd-1 dagl-2 erfa-3 Y65A5A.2 pgap-1 cdc-48.2 nemp-1 F31F6.1 Y102A5C.5 Y75B12B.1 pold-1 gln-5 Y56A3A.16 kca-1 elli-1 memi-3

Set: polysome (GO:0005844)
